miR-203a-3p.2
Homo sapiens, TargetScan Human 7.2

Method: predicted from conserved seed matches in 3' UTRs; 8mer sites are usually the strongest, then 7mer-m8 and 7mer-A1

Predicted targets whose best site is 7mer-a1 (214):
MINDY2 HIF1A SETD9 SRRM1 FAM151B GPCPD1 PCNP RAN BAZ2B FLRT2 PARP8 NOL7 MED13L MARCHF3 PCDH17 DAW1 ZC3H12B RAB32 HCFC2 NDUFB9 AMER2 DDX3Y PRELID2 CTCF ACOT13
SDHD DDX3X IGF2R GRHPR ERMAP SOBP FOXJ3 GPLD1 VIRMA PNPLA8 AMFR GINS4 FGF5 GALNT7 FAM13A SOCS5 UBE2I LAMC1 ZNHIT6 HRK GPR155 PUM1 TTL RNF144A MSH6
STON1 U2SURP PCDH8 CBX8 WNT2B YME1L1 OLIG3 RBM27 ACVR2B CBL VCF1 MYLK SURF4 TRAPPC6B THAP12 NR5A2 SLC16A12 SUZ12 CEP43 ADGRL1 TCF7L2 SDK1 EYA4 SMAD3 CFAP90
DCC AJAP1 ZBTB14 QTMAN PPM1A SPTBN1 CREB1 TLK2 SLCO3A1 PDE8B SBF2 PKHD1 BACE1 RNF152 UBASH3B ANGPTL1 RAB22A PAFAH1B2 STK17B TASOR ACTR10 PSD3 KRIT1 HOXA13 RWDD1
PTRH2 SPTY2D1 BABAM2 CUL2 SSBP3 TMEM11 NKAP ELOVL6 COG1 CDK1 CACNG7 ANP32A TASL TMEM33 SHMT1 MEMO1 SH3BP5 SNAP91 PROX1 MAPRE1 SNN ST3GAL6 ADARB2 ANKRD17 GPHN
HNRNPR ESRRG FJX1 ZFHX3 IL23R FBXO11 ZNF592 NRXN3 TBC1D15 TRAM2 RSPO1 ARID1B PRSS22 SLC45A4 RAB15 VEGFA OCIAD2 PAQR3 ACSL3 LOX TMEM154 PIM3 USP38 RBM44 SERPINC1
ANO8 FGF16 VWC2 ZNF275 AKIRIN2 NRG1 GID8 UBR5 AP1AR ERI2 AZIN1 ASAH2B ARHGEF3 ZNF503 USP8 PCDH10 GTF2H3 GPBP1L1 GATA6 CAPZA1 URI1 NCKAP1L TTC32 CDH2 RCN2
PCDH9 RHOQ PDGFRA HAND2 TMED7 HBP1 PPM1D ARID3B EHF MON2 RAB3IP TSC22D3 DARS1 SIX3 IPO7 ASB4 DCX BAZ1B CNTN4 SLC26A9 HBEGF PAPPA2 RASGRF1 CCN1 ARHGAP1
PPM1L ZNF652 BSN SFI1 KDM6A MAFB PBRM1 TOR1AIP2 CXorf38 GBX2 RIOX2 UNC13A PANK2 XKR4

Predicted targets whose best site is 7mer-m8 (491):
RIMKLB, LARP1B, CACNA1E, UNC80, VGLL4, ZNRF3, TAF5, TNRC6B, RBM39, SFRP1, NFIB, BMI1, MYO5A, CTBP2, SP2, NMNAT2, CCDC178, CRACD, PTPRG, FBLN7, EBF1, SPTSSA, NAA50, NFIL3, JMJD1C,
TAF3, ZEB1, BMAL1, ANKAR, ATP5MC3, GNS, ARHGEF39, GABRB3, TGFB2, DNAJC21, FAM135B, BBX, CDH10, PTPN4, CAPRIN1, CSE1L, MMP24, ANTXR2, CABP7, FN1, ANKRD13B, ADPGK, TENT2, RLIM, DDHD1,
BMPER, DNMT3B, PLAGL2, PTPRT, LASP1, ZMYND11, PSPC1, ETS2, CHD9, SLC30A6, DYNLL2, EGLN1, SLC35A3, ADAMTS17, ZNF383, HS6ST3, KCTD16, ZNF451, WDR7, GDAP1, TBC1D9B, DLG5, SRSF10, WDR37, ETV5,
ATP1B4, SRI, PCBP2, MECP2, APC, PRICKLE2, LINC03033, DGCR2, GSTA4, NKRF, TSC22D1, SOSTDC1, FTSJ3, CD109, AP1S2, RPGRIP1L, MAP3K21, TBCEL, TPD52, AL626787.1, XKR7, ZNF106, CHD2, OGFRL1, RBM24,
USP15, TOP1, MOB3B, KCNQ3, BMP2, N4BP3, ZBTB7B, UPF2, MAP2K1, NCOR1, HECTD1, CBX5, SGTB, AKT2, TUSC2, GNG2, GAN, FAM117B, ANGEL2, ZNF236, BMERB1, XPO4, ZDHHC17, FOXP1, SLC7A14,
ZFP37, LIN28B, RUNX1T1, RELCH, PELO, MAFK, NXPH3, GABRA5, BPTF, GLTP, GPR180, IGF2BP1, ARID2, C7orf25, KAT6B, KPNB1, BCLAF3, MPDZ, SETD1B, CLSTN2, ZBTB46, IMPA1, HSPA5, UBE2K, FKBP7,
PRKCA, SMURF1, RMND5A, YPEL4, EGR3, C1orf122, FRA10AC1, CCNY, VSNL1, DHX30, RUBCNL, FAM114A1, KIAA0930, SESTD1, ADCY9, VASH2, HOOK3, PHLDA3, PRKCI, KCNN3, FKBP5, KCNJ15, NARS1, MCOLN2, MXI1,
SETD7, GOSR1, RBM25, RIOK3, WWC3, WAC, MGAT3, GP5, PACS2, CITED2, ADAM23, PRELID3B, RBM47, DNAL1, ZNF396, TLCD5, ADGRL2, SPEN, FBXO45, VAMP1, MSL1, TMEM242, SON, BRAP, CCDC171,
VPS37A, CREB3, UBP1, BCL2L2, KLHL14, VAV3, TENT4B, BMP3, WRNIP1, PPP1R12A, DST, NABP1, NEMF, FGF10, SLC30A7, PHACTR4, CCNG2, GABRA1, CYFIP1, JAKMIP3, TMEM239, GRSF1, CAPS, SPRY3, YARS2,
HMGN2, RAPGEF4, ZNF143-AS1, DERL2, BTAF1, ALG10B, NRG2, KAT6A, SCFD1, DNMT3A, NOVA1, ITPK1, PON2, LRRC40, FOXK2, STRN, AKAP13, AGAP1, CNTFR, ACVR1, CLSTN3, EXT1, CRK, LIMD1, MAP3K2,
ZNF804B, TIAL1, PPP1CB, ANP32E, CLOCK, TOX3, KLHL15, FGF2, MBLAC2, SS18L1, KDF1, PANK3, SYNCRIP, SP4, SPARC, ZNF608, KCTD9, NAP1L4, TLL2, ETV1, SOCS7, AK4, NEDD4L, SLC24A2, PAK1,
LIX1L, TOGARAM2, ESYT3, AMOTL1, JOSD1, GPR85, ZBTB20, DCP2, VCAN, ANKRD13C, LPP, CREBZF, RFX7, SLC22A23, MAPK9, FBXO28, TMEM100, AVL9, CLVS2, TNRC6C, AKIRIN1, TYRP1, VTI1A, UBR1, AMPD3,
DYM, MATR3, FYN, THRB, LRAT, GLI3, YWHAQ, VAPA, CDH6, TFF3, SERTAD4, FAM168A, SEMA4G, FBXL19, SEC62, LIN7C, TRPV4, DOCK10, PRKAB1, ITGA1, ZNF207, RASAL2, FBXL4, HTR2C, NUP37,
ZSWIM4, DENND11, ZDHHC20, STN1, FOXP2, KAZN, VEZF1, SOCS3, COL12A1, TXLNG, DGKZ, RPS6KA5, BEND4, ACVR2A, KYNU, EDA, LMNB2, TMED8, NALF1, CRNKL1, TNC, FOSL2, ZMIZ1, TRMT1L, LSM6,
DCUN1D3, AFAP1L2, STX7, NHLRC2, SEMA6A, CAMTA1, UGCG, IMPACT, GLCCI1, SMURF2, SOCS6, DYRK2, NAA30, CORO1C, PDE4D, PEX3, MARVELD2, SGMS2, CPEB4, CLUH, TNPO1, NBEA, ELK4, EIF4E, MSI2,
CSNK1A1, LDLRAD4, ITGA2, APOOL, PRPF19, SIK2, AMOT, KRT26, IGFBP5, SNX24, TP53RK, CLTC, BMAL2, NIPSNAP3B, DCUN1D4, TMEM67, SYNC, EN2, GPC4, KMO, ACO1, ACO2, CHORDC1, XYLT1, PNMA1,
ESR1, RAD51, PRKG1, PLD2, SHH, RPL23A, AAK1, GXYLT2, SPATS2, GPAT4, SMU1, DUSP12, ACADSB, NDRG3, RGS7, FGD4, SETBP1, FRK, NUFIP2, PIAS4, BLTP3A, ELMOD1, SLMAP, ATF6, PSMA4,
GLS, PELI2, NFYA, EBF3, TRPV3, PHF12, ATP11A, RBMS1, CEP128, IRS2, BCL7A, KCNB1, CCNG1, PCSK2, MRTFB, SLC39A1, PXDN, PTDSS1, CYP27C1, GXYLT1, ST6GALNAC5, APBB2, INSIG1, DYRK1A, PHF19,
TWF1, BCAT1, PPTC7, TPT1, FAT1, DOC2B, SORBS1, TNFRSF8, TAOK1, FERRY3, ZNF292, GABRB2, PAPSS2, KCNH6, MMP16, MBNL3, RARB, NSG1, DPM1, MSANTD4, SIK1, SLC16A2, HSPB8, SMAD9, PDE3B,
TEKT1, MAPK10, GNG4, NUMBL, ZMAT3, ZFHX4, ST8SIA4, PLEKHG3, SP9, TCF12, COMMD3-BMI1, PCDH19, INA, ID4, TFAP2B, DNM1L

Predicted targets whose best site is 8mer (410):
FBXO30, SCEL, ARHGAP42, BCL11B, RPS24, TCIM, ANXA4, EID2, ADK, ROR1, PHLDA1, PLAA, GPATCH1, GSKIP, HYCC2, NEGR1, PLPP3, IRAG1, NR1D2, MICU3, TADA2B, PIP4K2C, SV2B, PXN, AIDA,
DAB1, ZNF462, RAP2A, MAPK8, C2orf80, SP1, G6PC2, DCUN1D5, NKX6-2, OR9Q1, RNF38, TDRD6, NKD1, AP2B1, CCDC50, ENSG00000111780, ABL1, ISCA2, FAT3, GAD2, AC073316.1, FGG, GATC, RSBN1, CACUL1,
SLC39A9, IVNS1ABP, PALM2, NPAS4, ENSG00000267618, LNX2, FANCB, SH3BGRL2, LCOR, TNIK, SLITRK2, BICRAL, PDGFD, ZC3H12D, KCNS2, MYOZ2, S1PR1, NIPAL2, ROBO1, AFG2A, PLSCR1, DNAJC10, GRHL3, HTR2A, DR1,
BIRC5, PKIA, OSBPL8, PEX5L, RAVER2, TMEM192, CSN2, GATM, SENP8, ECHDC3, AC005726.1, FAM170B, MBD6, ELL2, KCNK10, LRATD1, HOMER1, BMP5, TEFM, DDX6, TKTL1, KCMF1, ARMC3, ZCCHC14, TNN,
RERG, NRBP2, SLC25A23, TAF9B, MICAL2, TYMS, INSYN2B, PIN4, MBD5, RFX6, NCALD, SCN1A, RAP1A, IFNA10, CHST7, ABCE1, LY75-CD302, LIFR, ATP2C1, KRT35, MCTP1, MBNL2, PIK3CA, CASK, CDK13,
AURKA, DENND6A, STX16, NSUN7, BANF1, C11orf91, SRC, CTBS, EPC2, LINC00239, TXNDC16, STRBP, RAB27B, ENSG00000241489, GHSR, C8orf44-SGK3, EMSY, INHBA, UCHL5, RSKR, RFFL, PLD1, SRA1, SIM1, RAB5IF,
ZC4H2, HNRNPUL2, TRPS1, LPIN1, SRSF1, LIN7A, DICER1, TNFSF15, ZNF148, HELLS, PIK3C2A, PLG, TRAT1, GPKOW, CSRNP2, SP3, IL24, NUDT21, SELENOT, ENTPD5, MAN1A2, RTKN2, HOXB1, SLC8A1, TIMM9,
DGKB, FAM241A, DCPH1, LMO4, C4orf33, KCNJ6, HNRNPL, SUDS3, STXBP5L, ABLIM3, VWA3B, OR1L8, RIMKLA, SLC9A3-OT1, PPP2R2D, GALNT15, MAP3K1, CD302, NAA25, HCCS, PLXDC2, ABCB11, CTTNBP2NL, GLYATL2, CUL1,
ETFBKMT, RAB10, FSD1L, ANKFY1, TMED10, FMOD, KRT85, NPRL2, IFNA14, SCGB2A1, AP5M1, TBK1, TRIM71, RBM20, PDPN, CAB39, CTSS, ZNF704, PHOX2B, FOXK1, CFAP91, SUMO2, KHDRBS1, ZNF831, RHOJ,
SMAD1, FUBP3, PRPS2, CCDC88A, CNNM3, ISL2, CAND1, RAPGEF1, HNRNPA2B1, BTBD7, CAPN14, LOC403312, CTDSPL2, SLC9A7, PRELP, SREK1, ZNF654, ATF2, TEDDM1, LPO, HEYL, ADAMTS15, COL17A1, MBNL1, ADAMTS8,
NUAK1, PDAP1, MEGF11, TSKU, DPY19L4, AHSA2P, EBF2, VCPIP1, ENSG00000145075, TGIF2-RAB5IF, ACSL1, TADA1, APPL1, ASXL1, AFF2, GNE, ANKRD44, PAQR5, SNAI2, COG5, MACO1, HERPUD2, SLC5A12, CIBAR1, TMEM248,
ROBO2, KIF2A, SGIP1, DLX5, DMRT2, YTHDF3, SAMD15, PDE6H, KCNJ13, HADHB, SEL1L, ADGRG2, SNIP1, CMC1, OSBPL1A, PAIP2B, TTC39A, CDV3, PTPN3, SEPTIN3, MED14, SLC17A6, SGK3, MIDN, ZNF281,
GPBP1, SLC60A2, ZNF697, MORF4L1, RGS17, CD180, USP49, CEP57, CEP162, PDHA1, COPS7B, TENM1, TMEM69, RAB23, LCP2, MORF4L2, GMFB, HDX, CCDC148, B3GNT5, GUCY1A2, SEMA5A, C11orf68, SLC4A4, SLC12A2,
AGPS, AFF4, PLXNA4, TMEM178B, RYBP, STEEP1, ATG14, RNASE4, KCNQ5, XKR6, DGKH, GPR75, ARFGEF3, TSC22D2, E2F3, EDNRA, CCDC59, CYP8B1, ADAMTS5, IRS1, DUSP5, WBP2NL, RUNX2, PTP4A1, DIXDC1,
ATM, SEMA3A, RNF141, ZDHHC9, SH3BGR, RAB3B, PARM1, ANKRD52, MICOS10, ZMYM2, COL4A4, DGKE, PTPN1, EPB41L4B, DAB2, DIP2C, LAMP2, CREBRF, IL15, ENSG00000267561, ZFP36L2, MLNR, CA12, EML5, THSD7A,
MEF2C, TARDBP, OVOL1, WDFY3, RWDD4, USP1, DUS4L, ZMYM4, PTCH1, NUCLEOLIN, CLLU1, ENSG00000259171, PADI2, EIF5A2, TFDP2, SAMD5, RNF34, SFT2D2, PTGS1, NLK, EVI2B, TBCK, ZNF532, TCF4, KRT1,
LY75, HACD2, ZFP91, OSBPL10, MMAB, CCDC112, PRKCB, KCNC1, LRRC28, AHR
